Organism: Danio rerio
Source: Gene Ontology annotations
Aspect: biological process
Evidence codes: IBA biological aspect of ancestor

Genes annotated directly (2):
- im:7139070 (im:7139070): involved in, IBA
- rhpn2 (rhophilin, Rho GTPase binding protein 2): involved in, IBA

GO term: negative regulation of stress fiber assembly
Any process that stops, prevents, or reduces the frequency, rate or extent of the assembly a stress fiber, a bundle of microfilaments and other proteins found in fibroblasts.
Identifier: GO:0051497
Synonyms: down-regulation of stress fiber formation
Parent terms: is a negative regulation of actin filament bundle assembly; is a regulation of stress fiber assembly
Regulates: negatively regulates stress fiber assembly
